Organism: Homo sapiens
Source: DIANA-TarBase v9

Targets supported by qCLASH (1):
MOB1A

microRNA: hsa-miR-4741
